Disease: autoimmune lymphoproliferative syndrome type 4
Species: Homo sapiens
Database: Rat Genome Database disease ontology annotations
Description: An autoimmune lymphoproliferative syndrome that has material basis in somatic mutation in the NRAS gene or the KRAS gene on chromosome 12p12.
Identifier: DOID:0110117
Synonyms: ALPS4; ALPS type 4; ALPS type IV; autoimmune lymphoproliferative syndrome type IV; RALD; RAS-associated autoimmune leukoproliferative disease
Parent terms: is a autosomal dominant disease; is a autoimmune lymphoproliferative syndrome
Evidence codes: IAGP association of genotype and phenotype

Genes annotated directly (2):
- NRAS (NRAS proto-oncogene, GTPase): IAGP from OMIM; IAGP from ClinVar PMID:17332249
- KRAS (KRas proto-oncogene, GTPase): IAGP from ClinVar PMID:15696205; IAGP from ClinVar PMID:16474404; IAGP from ClinVar PMID:25741868
